Organism: Homo sapiens
Source: Gene Ontology annotations
Aspect: cellular component
Evidence codes: IDA direct assay; IPI physical interaction; NAS non-traceable author statement; TAS traceable author statement

Genes annotated directly (2):
- FTL: part of, IDA PMID:19923220; IDA PMID:20159981; NAS PMID:30325535; TAS PMID:7492760
- FTH1: part of, NAS PMID:30325535; IPI PMID:33087927; TAS PMID:6589621

GO term: ferritin complex
A protein complex that binds iron and acts as a major iron storage system. There are three major subclasses of ferritins: the classical ferritins (Ftn), the heme-containing bacterioferritins (Bfr) and the DNA-binding proteins from starved cells (Dps). Ftn and Bfr are made of 24 subunits, whereas Dps are smaller with 12 subunits. Ftn is found in most kindoms, while Bfr and Dps are restricted to prokaryotes.
Identifier: GO:0070288
Parent terms: is a protein-containing complex
